# NatA complex

Organism: Gallus gallus
Source: Gene Ontology annotations
Aspect: cellular component
Evidence codes: IBA biological aspect of ancestor; IEA electronic annotation

A conserved complex that catalyzes the transfer of an acetyl group to an N-terminal Ser, Ala, Gly, or Thr residue of a protein acceptor molecule. In Saccharomyces the complex includes Nat1p and Ard1p, and may contain additional proteins.

Genes annotated directly (4):
- NAA15 (N(alpha)-acetyltransferase 15, NatA auxiliary subunit): part of, IBA; IEA
- NAA16 (N(alpha)-acetyltransferase 16, NatA auxiliary subunit): part of, IBA; IEA
- NAA50 (N(alpha)-acetyltransferase 50, NatE catalytic subunit): part of, IBA; IEA
- NAA10 (N-alpha-acetyltransferase 10, NatA catalytic subunit): part of, IEA; IBA

Identifier: GO:0031415
Synonyms: N-terminal acetyltransferase A complex
Parent terms: is a N-terminal protein acetyltransferase complex
